Organism: Homo sapiens
Source: Harmonizome
Chemical-gene interactions curated from literature

## mizolastine
Genes: KCNH2

## methylbromfenvinphos
Genes: ACHE

## benefin
Genes: NR1I2

## SR 121566
Genes: ITGA2B, SELP

## Phosphoenolpyruvate
A monocarboxylic acid anion resuting from selective deprotonation of the carboxy group of phosphoenolpyruvic acid. (Chemical Entities of Biological Interest Ontology, CHEBI_18021)
Genes: PKM

## tretazicar
Genes: NQO1

## polychlorodibenzo-4-dioxin
Genes: CYP1A1, CYP1A2

## dynorphin (1-13)
Genes: PRL

## 2,4-heptadienal
Genes: AKR1B1

## Cefadroxil
A cephalosporin bearing methyl and (2R)-2-amino-2-(4-hydroxyphenyl)acetamido groups at positions 3 and 7, respectively, of the cephem skeleton. (Chemical Entities of Biological Interest Ontology, CHEBI_3479)
Genes: CYP3A4

## SQ 29548
Genes: TBXA2R

## furtrethonium
Genes: CHRM1, CHRM2, CHRM3, CHRM4

## Benzophenanthridines
Genes: CASP3, CASP7, CASP8

## dihydrofluorescein
Genes: ABCB11

## Nitrosamines
N-Nitroso amines, compounds of the structure R2NNO. Compounds RNHNO are not ordinarily isolable, but they, too, are nitrosamines. The name is a contraction of N-nitrosoamine and, as such, does not require the N locant. (Chemical Entities of Biological Interest Ontology, CHEBI_35803)
Genes: CYB5B, CYP2A6, CYP2E1, POR

## 4-ethynylpyrene
Genes: CYP1B1

## 7-hydroxywarfarin
Genes: CYP2C9

## ND 322
Genes: MMP2, MMP9

## eletriptan
Genes: HTR1B, HTR1D

## Idoxuridine
Genes: MBD4, NR1I2, SLC28A1, TYMS

## 4,4'-dihydroxystilbene
Genes: AR, ECE1, EDN1, ESR1, SHBG

## PBOX-6
Genes: BIRC5, CCNB1, CDK1

## piclamilast
A monocarboxylic acid amide resulting from the formal condensation of the carboxy group of 3-(cyclopentyloxy)-4-methoxybenzoic acid with the primary amino group of 3,5-dichloropyridin-4-amine. (Chemical Entities of Biological Interest Ontology, CHEBI_47619)
Genes: CYP2B6, EPX

## Anabasine
A pyridine alkaloid that is pyridine substituted by a piperidin-2-yl group at position 3. (Chemical Entities of Biological Interest Ontology, CHEBI_28986)
Genes: CHRNA3, CHRNA4, CHRNB2, CHRNB4

## nordihydrocapsaicin
Genes: IGF1, TRPV1

## 1,2-dimethylnaphthalene
A dimethylnaphthalene carrying methyl groups at positions 1 and 2. (Chemical Entities of Biological Interest Ontology, CHEBI_34052)
Genes: CYP1A2

## Weichang'an
Genes: BCL2, CASP3, CASP9, PCNA, STAT3

## flunisolide
A cyclic ketal that has formula C24H31FO6. (Chemical Entities of Biological Interest Ontology, CHEBI_5106)
Genes: CCL5, NR1I2, SPP1, TGM2, TNF

## A 61603
Genes: ADRA1A

## benzarone
Genes: SLC22A12


Collection: CTD Gene-Chemical Interactions
